Organism: Rattus norvegicus
Source: Rat Genome Database disease ontology annotations
Evidence codes: ISO sequence orthology; ISS sequence or structural similarity

Genes annotated directly (1):
- Smn1 (survival of motor neuron 1, telomeric): ISO from OMIM; ISO from ClinVar PMID:10205265; ISS from MouseDO

Disease: juvenile spinal muscular atrophy
A childhood spinal muscular atrophy that has age of onset after 18 months and is characterized by muscle weakness after early childhood and the ability to stand and walk and that has material basis in homozygous or compound heterozygous mutation in the SMN1 gene on chromosome 5q13.
Identifier: DOID:12376
Synonyms: juvenile muscular atrophy; Kugelberg-Welander disease; Kugelberg-Welander syndrome; KWS; SMA3; SMA III
Parent terms: is a childhood spinal muscular atrophy
